Organism: Canis lupus familiaris
Source: Gene Ontology annotations
Aspect: biological process
Evidence codes: IEA electronic annotation

Genes annotated directly: involved in, IEA (4):
HOXB4, SIRT6, TACSTD2, TCF15

Further genes annotated to more specific terms (6):
- LTBP3 (latent transforming growth factor beta binding protein 3)
- DHX36 (DEAH-box helicase 36)
- TBX5 (T-box transcription factor 5)
- NR6A1 (nuclear receptor subfamily 6 group A member 1)
- TGFB2 (transforming growth factor beta 2)
- SOX9 (SRY-box transcription factor 9)

GO term: positive regulation of stem cell differentiation
Any process that activates or increases the frequency, rate or extent of stem cell differentiation.
Identifier: GO:2000738
Parent terms: is a positive regulation of cell differentiation; is a regulation of stem cell differentiation
Regulates: positively regulates stem cell differentiation
Child terms with annotated genes: positive regulation of cardioblast differentiation (3); positive regulation of mesenchymal stem cell differentiation (3)
